Organism: Mus musculus
Source: miEAA, GO Annotations mature

microRNAs (5):
- mmu-miR-122-5p
- mmu-miR-17-5p
- mmu-miR-320-3p
- mmu-miR-34a-5p
- mmu-miR-375-3p

microRNA set: positive regulation of cardiac muscle cell apoptotic process (GO:0010666)
